Transcription factor: Onecut1 (one cut domain, family member 1)
Organism: Mus musculus
Source: TFLink, small- and large-scale evidence (part 2 of 2)

Targets, continued:
Ostf1, Ergic1, Fbxo7, Mest, Atp8b2, Zfp101, Sh3bp5l, Dll1, Mcm10, Rpl29, Cabyr, Kbtbd4, Limd2, Ngef, Vopp1, Immp2l, Il22ra1, Nup54, Plekhg6, Gm14496, Arg1, Zc4h2, Alkbh1, Cln8, Csnk1e,
S100a13, Golga1, Ppip5k1, Sdhd, Psmb8, Cdk20, Or5b98, Nlk, Sec11a, Or14j9, Ephb2, Zcchc4, Asb4, Rpain, Rictor, Ehmt2, Tsacc, Leng8, Pcgf3, Os9, Fcna, Aspa, Spata24, Glrx2, Dpy30,
Rabgap1l, Golim4, Tmx2, Kctd15, Pcp4l1, Trappc13, Prrc2c, Gpr137, Tpd52l1, Pars2, Rsrc1, Cbx2, Nhlrc3, Ncapd2, Emc4, Tprn, Lactb2, Igf1, Zfyve27, Nmrk1, Cyp3a16, Wdr7, Bdh2, Macf1, Cspg5,
Cyb5r3, Hjurp, Pbdc1, Fas, Trf, Sdf4, Nol6, Slc25a29, Fcgr2b, Ca5a, Krtap16-1, Rap1gds1, St6gal1, Plekhb1, Odc1, Ptcd3, Inpp5k, Smarca5, Cnppd1, Arl4d, Angptl1, Zfp652, Ripk1, Polr2a, Mrpl28,
Erg28, Slc25a27, Mymk, Stil, Mpnd, Ubp1, Adh5, Faap24, Mtmr3, Alcam, Mthfd2l, Fam120a, Cotl1, Cth, Rnf220, Rtn3, Cops2, Fitm1, Cc2d1b, St8sia3, Tmf1, Stat3, Naprt, Ubqln4, Pdp1,
Zfp653, Slc4a1, Zbtb7c, Abraxas2, Rnh1, Mthfd1, Slc33a2, Slc38a9, Ero1b, Sash1, Sack1e, Npat, Rpp38, Ift140, Gatd3a, Nit1, Eeig2, Gba2, Selenow, Rps15a, Acaca, Fbxo38, Mpdu1, Pmm2, Clp1,
Zscan20, Kat14, Ppp1r12b, Ndufs7, Smim7, Hnrnpa0, Pde7a, Traj3, Klf7, Rnf4, Igsf11, Capn10, Card10, Cyp2c70, Vmp1, Hsd3b3, Slc30a1, Fmo3, Tbx5, Hdhd5, Rap2a, Jmjd4, Zmynd8, Itgb1, Klhl28,
Dnm1, Pi4ka, Ramacl, Cmtm6, Zfp36, Prrg2, Npm1, Sos1, Marveld3, Dhx57, Gm16253, Amph, Mrps18b, Zwint, Ppat, Ube2e2, Mgl2, Gsta5, Nudt4, Pfdn6, Grk3, Slc30a5, Tspan12, 4930553M12Rik, Gtf3c5,
Ccl9, Taf1, Defb42, Zranb1, Slc4a7, Anp32e, Spc25, Tecpr2, Sugct, Insc, Ppif, Hnrnpr, Ip6k1, Hif1an, Ganc, Hsd17b11, Tsku, Crybg2, Tmem106b, Pqbp1, Zgpat, Fbxl19, Kctd9, Mtrex, Uqcr11,
Brwd1, Slc16a2, Phykpl, Hgd, Snrnp27, Pou6f2, Gstt2, Topbp1, Dnajc11, Idh3g, Tspan14, Pym1, Snrnp35, Zfp809, Hsd17b3, Pithd1, Garre1, Ubtd1, Rab8a, Sh2d4a, Smpd4, Tpd52l2, Mcmdc2, Hcfc1, Got1,
Or2f1, Gphr, R3hdm1, Slc40a1, Pih1d1, Ciao2a, Tef, Rps17, Zfp54, H3-3a, Tspo, Lrp11, Tiprl, Spag9, Lcn8, Lss, Dnajb6, Per1, Or2h2b, Serpina7, Nfs1, Ces2e, Zfp788, Sepsecs, Iglj4,
Fbp1, Orc4, Ddx55, Ipo5, Rprd1a, Aco1, Fsd1l, Tlcd4, Mbl1, Fbxo24, Fzd7, Utp20, Vac14, Cpn1, Taf4, Spata33, Gbp2, Ppp1r3f, Ccdc92, Grpel1, Nab2, Ercc8, Rmnd1, Ralgapb, Net1,
Cfap53, Vmn2r7, Tatdn2, Ing4, Gm10800, Cdkal1, Exosc9, Ccdc159, Poldip3, Crlf3, Fastkd1, Sec16a, P2ry12, Usf1, Stau1, Ramac, Il1r1, Masp2, Spmip2, Anp32a, Tfpt, Dtx3l, Rae1, Gm20403, Imp3,
Trim28, Commd1b, Mtg1, Cby1, Trp73, Or52ab7, Stx1a, Aktip, Nprl2, Utp23, Stim2, Cops3, Insrr, Ttc41, Hnrnpa2b1, Faf2, Gm12258, Cnksr3, Dph2, Pex14, Uggt1, Tgs1, Adgrl2, Or9m1b, Rrm1,
Cyp4a32, Lpgat1, Brd9, Atrip, Zfp267, Tbc1d31, Cnot7, Zfp457, Nemf, Ttc38, Aqp9, Ttr, Mmp19, Sp9, Hyal1, Arid1a, Ngdn, Haus3, Btbd3, Ddc, 3110070M22Rik, Ankrd23, Ctnnb1, Oser1, Gid4,
E2f8, Wipi1, Or7g16, Prkca, Fbxl4, Bmal2, Rtl8b, Mpp4, Lgi1, Cd36, Naa12, Apool, Fam43a, Map4k3, Arrb1, Kif5a, Smarcd3, Ppp1r15a, Ahcyl1, Tmem131l, Pafah1b2, Lztr1, Nat8f5, Zbtb20, Frrs1,
Tdg, Arl14ep, Ntmt1, Supv3l1, Pik3c3, Usp9x, Smtn, Pacrgl, Tor1aip1, Mmp15, A1bg, Zbtb22, Tnrc18, Nedd9, Slco2b1, Zfp879, P2ry14, Atp6v1c1, Wdr35, Nckap5, Tk1, Gm5447, Jup, Pycr1, Lgals8,
Atp6v1g1, Rps27l, Zfp729b, Stard5, Kcnc3, Cbl, Ndc1, Zfp280d, Gm10447, Med25, Tbc1d2b, Psmd7, Poc1a, Ppp1ca, Cox10, Pcsk4, Or4c104, Rtn4ip1, Spag16, Dennd1a, Rnf185, Cfhr2, Dph5, Tmem168, Mt1,
Cables2, Rfx5, Agmat, Aloxe3, Mup11, Zbtb7a, Tmem14c, Glrx3, Ctbp2, Stk11, Hnrnph3, Mapkapk5, Mtif2, Tbc1d9b, Rpl3, Or10ab5, Atad1, Clcn7, Sf3b4, Eif5b, Alms1, Ggnbp2, Rnf2, Lonp2, Ttc14,
Nrxn1, Mcu, Cyb561d2, Ddx1, Mup21, Nt5m, Llgl2, Tcam1, Kpnb1, Rnf121, Zzz3, Ntn3, Czib, Pde4b, Dcaf15, Zbed6, Trir, Slc17a8, Cebpzos, Tcerg1, Usp48, Tmem94, Pklr, Helz2, Atg10,
Tpi1, Rev3l, Hexim2, Bbx, Pou4f1, Lctl, Zhx1, Clec16a, Gm7073, Plk3, Grb7, Insig1, Gch1, Sh3bgrl2, Aldh6a1, Sstr1, Myorg, Prickle2, Dync2h1, Lpp, Tm9sf2, Ptprs, Stt3b, Apoc1, Stn1,
Lyset, Micos10, Tmem43, Gins3, Cuta, Yipf4, Slc35d1, Man1a, Adamtsl2, Aph1b, Gm20721, Vsig10l, Tnk2, Bhmt2, Rapgef4, 4933406P04Rik, Gfra1, Klf3, Sp4, Lpcat4, Clint1, Pole2, Ttc39b, Fkbpl, Kansl1,
Rnd3, Cttn, Prn, Ap2b1, Cep20, Mknk1, Lhx2, Sycp2l, Bhlhe41, Cep76, Gm10717, Dnajc10, Plekhj1, Med26, Sf3b3, Kdm5b, Coro1b, Slc9a8, Mien1, Serbp1, Etv4, Mier2, Mrpl51, Tpd52, Wdr19,
Optc, Hmg20b, Jrk, Htr1d, Brca2, Dhrs13, Pcmt1, Mcm2, Prkacb, Gpat3, Thrb, Rdh7, Zfp568, Fen1, Zfp182, Fam221a, Ces1d, Tpm4, Ptgfr, Slc2a8, Errfi1, Rab5b, Cdk5rap1, Scap, Hepacam2,
Six1, Rbm4, Rnf207, Tet1, Akap11, Emc2, St3gal2, Map3k1, Ptger4, Tcp11l1, Klhl26, Gstp3, Xbp1, Serpinc1, Itih1, Casd1, Rpf1, Tmem167, Atp11a, Dek, Blzf1, Cdip1, Tcf12, Dbx1, Tmem87a,
Rab11b, Gabbr2, Sema6a, Erc1, Bpnt2, Fcsk, Rnf170, Usp25, Pla2g15, Ctdp1, Akr1b1, Bcam, Exoc1, Fam20c, Carinh, Unc119b, Lclat1, Atf7ip, Rpl23a, Angel2, Mrpl13, Surf2, Pdlim7, Carhsp1, Relch,
Clk2, Mvd, Rplp1, Garin5a, Usp2, Ddo, Ikbkg, Spry1, Dhdds, Akt2, Uqcc3, Omp, Setdb2, Speer2, Mzt2, Git1, Galnt4, Madd, Elob, Fbxo33, Pacsin2, Rex1bd, Tars2, Ercc3, Pcdh1,
Gstt3, Uevld, Tasp1, Zfp941, Ctps2, Bcl3, Vkorc1l1, Zfyve26, Ccr5, Lrif1, Nuf2, Ufc1, Abcg3, Coq4, Usp37, Sec16b, Mitd1, Ankrd40, Prmt2, Nhp2, Ccdc33, Camta1, Sgtb, Akt1s1, Bdh1,
P4hb, Flywch1, Atp6ap2, Csnk1a1, Ttc17, Usp29, Hsd11b1, Rps27, Nacc2, Egf, E2f3, Cacybp, Nmbr, Fstl3, Cit, Mettl27, Ctnnd1, Herc6, Abcc4, Cog3, Xdh, Icmt, Pcif1, Yjefn3, Zfp708,
Tnks2, Fbxo46, Mrrf, Tmem64, Kcnh8, Elovl1, Or5j3, Abcc10, Rubcn, Or6c88, B3galt1, Amy1, Rnf32, Qars1, Rbm48, Pola2, Htra1, Etl4, Rab9, Klf15, Pja1, Ctsb, Ulk1, Rpl15, Sphk2,
Xrcc5, Ppm1g, Slc13a2, Umad1, Poli, Hsd17b7, Abca3, Usf3, Mcm3, Kcnd2, Flywch2, Tjp2, Lefty1, Marchf8, Ifrd1, Ak4, Polr3k, Pnn, Trpc7, Ptdss1, Gapdhrt, Penk, Pigo, Pip4p1, Zfp1,
Csrp2, Ankrd12, Lrrc45, Prdm1, Trabd, Gabarapl1, AI854703, Efnb2, Dcun1d1, Nemp1, Shmt1, Ccl25, Ahsg, Uros, Insm2, Tlk2, Pan3, Nhlrc2, Rbm14, Tnfaip1, Uox, Rhof, Sclt1, Ikbkb, Aifm1,
Cimip3, Ric1, Brinp3, Copb2, Serp2, Cdc50a, Nim1k, Sult2a4, Med12, Zdhhc19, Mmut, Dnase2b, Gprin3, Phf12, Mkln1, Atp1b2, Fam117a, Zfp37, Dvl1, Rps24, Acsm5, Actr1a, Nagk, Scrn3, Tmem234,
Gigyf2, Brms1l, Atxn7l2, Cdt1, Susd1, Cmah, Golt1a, Cyp27a1, Pank4, Zfp110, Mettl25, Gapdh, Srr, Mios, Zscan2, Tnfaip3, A630076J17Rik, Gimap9, Mapk8ip3, Ccdc24, Sap30bp, Pigw, Rrp12, Uqcrc2, Trappc12,
Ift56, Senp7, Unc5b, Zpld1, Gas1, Ctf1, Srgap2, Spns1, Dbi, Porcn, Tfap4, Dazap1, Cyp2c37, Pidd1, Stra6, Jmjd6, Arel1, Rpl18a, Ces1f, Fam111a, Retreg2, Twf1, Pikfyve, Tpcn2, Ppp3cb,
Rnf125, Zfp709, Cyp2c29, Clpb, Sec24d, Pex6, Smim8, Rgl1, Wdr45b, Rhebl1, Abtb1, Ppp1r42, Ik, Smurf1, Sema4a, Larp1b, Snph, Fhad1, Pyroxd1, Cnrip1, Maea, Srsf2, Fdx1, Tmem86b, Serpina1b,
Gngt1, Arap2, Hnrnpl, Klhl9, Cct8, Pfas, Arhgef1, Tor3a, Ddx3x, Rab24, Dusp13, Acadvl, Canx, Rcan1, Gng12, Agbl3, Fbxo21, Cdc42bpa, Mrps23, Tnrc6c, Lrrfip2, Gls2, Rps2, Arrb2, Ppie,
Pheta2, Adh1, Ttll11, Zfp26, Atl2, Rpl9, Phospho2, Slc7a15, Katnip, Proc, Cys1, Virma, Oaz1, Dhcr7, Imp4, Gramd1b, Uba2, Ntrk1, Abca16, Tnks, Nat9, Mrpl19, Cep128, Foxm1, Gamt,
Oxsr1, Asxl2, Dapk1, Slc7a5, Tut4, Btbd10, Vdac3, Ctsc, Zzef1, Ccnt1, Ubl4a, Rb1, Zfp141, Usp34, Cdnf, Terf1, Washc2, Trip11, Cd81, Nlgn2, Pttg1ip, Hoxb3, Sec24a, Ubash3b, Commd5,
Bid, F2, D2hgdh, Vmn2r106, Ucp2, Snap29, Inpp5e, Rac3, Slc2a2, Sh2b1, Pop4, Asap1, Smarca4, Copz2, Dennd4c, Trim3, Rangap1, Zfp707, Zfp41, Ptms, Pus7l, Pard3, Rab43, Prpf18, Ggact,
Znrf1, Hadhb, Srpra, Wac, Rad51ap1, Zfp658, Bco2, Atp7a, Brd7, Ddx17, Hcn1, Armh1, Hsd3b4, Ccnt2, Ralgapa2, Serpina3m, Mrps11, Gstp1, Slc43a2, Dnhd1, Mettl3, Exd1, Il5ra, Nub1, Slco1a1,
Zfp148, Ugt2a3, Rps19bp1, Lrrc42, Cyp39a1, Ube3a, Zfp687, Ppia, Stk38l, Iglv3, Csrp3, Nat2, Dnajb12, L3hypdh, Slco1b2, Rida, Zc3h8, Qdpr, Cln3, Arhgef9, Or5t9, Cyb5b, Sfxn4, Trmt112, Rrp15,
Hsp90ab1, Prkar2a, Dpm3, Sypl1, Spsb1, Xpnpep1, Ccdc90b, Cox16, Srebf2, Frs3, Ebna1bp2, Sfswap, Bnip1, Fhip2b, Jarid2, Ddt, Gm20695, Pdzd11, Krt23, Rsph14, Gart, Necab2, Suz12, Pate8, Ift70b,
Golga4, Gmppb, Cp, Lman2, Ap3b1, Tmt1b, Abcc6, Uqcc6, Gtf2a1, Tbc1d10a, Pgap2, Sar1a, Serpina10, Metap1, Lyst, Mcm7, Mad2l2, Acap2, Hikeshi, Dkk4, Asgr1, Tedc1, BC029722, Gm1123, Tbc1d2,
Tex14, Vezt, Pot1a, Wdr6, Mindy1, Ticrr, Mrpl42, Wfs1, Alpl, Kyat3, Tbp, Sowahb, Mccc2, Il4ra, Tti2, Prorp, Zfp69, Ccdc174, Egr2, Fktn, Pcdh17, Cxcl12, Plpp6, Kng1, Exd2,
Snx5, Etnppl, Osgep, Agpat2, Hkdc1, Smg6, Ccdc62, Kcnh7, Yju2b, Uvssa, Acin1, Ubald2, Sympk, Iqcb1, Cyp2c68, Bltp1, Vrk3, Eny2, Hspbap1, Rps9, Psmb4, Rpn2, Gm15446, Fto, Csnk1g1,
Cdca7, Tlcd3a, Brd3, Mical2, Irf5, Tmem176a, Ercc6l2, Cenpk, Chmp2b, Elk1, Gm5627, Rad54b, Pds5a, C1s1, Sox6, Myo1b, Stard4, Parpbp, Rap1a, Zfp189, Preb, Tmem267, Zbtb34, Atp4a, Odr4,
Rnf103, Abhd5, Amot, Chfr, Elmod2, Dcakd, Slc44a1, Cdc123, Rhox11, Togaram1, Rpgrip1l, Idh3a, Nova1, Zfp763, Tesk2, Galnt1, Eaf2, Hes1, Ubn2, Sppl2a, Dock7, Myo10, Mgat4b, Npc1, Rab28,
Capsl, Sspo, Abcb4, Synpo, Donson, Hap1, Cdkl5, Eps8l2, Cd59a, Tsnaxip1, Tbc1d16, Cenpc1, Abhd17b, Ttc23, Fuca1, Cyp2a12, Ripor2, Samd15, Oprm1, Cep120, Rc3h1, Celsr3, Rbl2, Zfp438, Tada1,
Wdr75, Dnai3, Ppp2r2d, Wbp2, Gmeb1, Dcaf7, Polm, 5330417H12Rik, Sdf2, Ccdc150, F9, Rnf24, Mtco2, BC024978, Cbln1, Kri1, Zhx3, Alkbh5, Megf9, Nmnat3, Rfx1, Rps6kl1, Pusl1, Zfp972, Havcr1,
Spata6l, Dhx30, Fkbp9, Iba57, Slc25a22, Cdkn3, Esr1, Mtor, Dact3, Opa3, Tmem127, Zfp661, Ccdc162, Rara, Hmgxb4, Pno1, Copa, Dmac2, S1pr2, Nmur2, Zfp36l1, Cntrob, Ubox5, Hdlbp, Vmn1r185,
Zfp318, Rps6ka1, Ktn1, Cipc, Hlx, Psma6, Cpeb3, Or51f2, Ccdc77, Inafm1, Ndfip2, Sema4b, Ftsj3, Stat5b, Cdr1, Tm6sf2, Alad, Bcl2l13, Acsm3, Gtf2h3, Magi1, Drc11l, Pdhb, Slc44a2, Smim19,
Vmac, Itgal, Mgst1, Cep19, Cab39l, Tram2, Slc22a4, Nudt12, Ikzf2, Osgin1, Cd164, Ndufs2, Plau, Mpzl1, Ctsa, Dusp10, Iars2, Dennd11, Bfar, Prkd3, Gpr107, Adck5, Ttc39c, Rab34, Palld,
Flvcr2, Mus81, Zfp579, Hnrnpf, Farp2, Frmd7, Pde6a, Kpna2, Rwdd3, 2200002D01Rik, Baat, Ndufs5, Rnf5, F12, Alg12, Kbtbd8, C2cd3, Ccnh, Apoc2, Sra1, Stx8, Ankrd13c, Ahsa1, Ric8b, Psmc3ip,
Acy3, Slc35c1, Bad, Alyref2, Atr, Gys1, Zfp277, Zfp467, Hmox1, Or5w15, Gxylt1, Ddx41, Thrsp, Krt8, Zfp595, Zfp810, Acyp1, Nfat5, Lrrfip1, Tfcp2, Tubb4b, Fggy, Cdk5, Cirsr, Itgb5,
Fntb, Pabpn1, Mlh3, Ranbp6, Cfb, Kansl1l, Ercc5, Psd4, Isl2, Vcp, Zfp523, Creg1, Slc25a5, Rilp, Pcid2, Atp9a, Fgfr2, Snapc1, Rexo5, Ap5s1, Exo1, Trbv2, Chn2, Nudt9, Snrpb,
St6galnac3, Cpsf4l, Tbc1d1, Cflar, Txnl1, Dnah7c, Get3, Rps23rg1, Tmem19, Rab1b, Mamdc4, Zfp623, Abcb6, Exog, Rasal2, Or10c1, Anxa3, Tomm40, Naa60, Grb14, Mansc1, Endog, Ugp2, Eepd1, Orc5,
Scn1a, Slc39a14, Fst, Arhgap26, Traj45, Chrna4, AA986860, Klhl15, Thyn1, Gga2, Jchain, Zfp541, Eprs1, Tatdn1, Slc60a2a, Coa7, Ppm1b, Mospd3, Lamb3, Zfp385b, Lims1, Slc22a1, Gad2, Capn7, Myh9,
Cers6, Senp3, Glul, Mapk8, Iars1, Erich5, Tmem60, Kif14, Maged2, Psma1, Amacr, Scaf8, Cbr3, Dipk1a, Six5, Cox7a2, Mapk14, Irf9, Tor2a, Zfp160, Hexa, Inip, Zfp638, Rab26, H1f4,
Gm11168, Gstm6, Fam13a, Rwdd1, Anapc10, Mtdh, Fmo5, Birc6, Aars1, Dennd2d, Rpl23, Nufip2, Mnat1, Rab11fip3, Ccdc60, Egfr, Gtf2a2, Trim12c, Pm20d2, Gm17019, Use1, Atp6v1f, Dux, C1qbp, Agap3,
Alkbh7, Or4f52, Casp2, Fam47e, Wdr11, Gm10964, Dlx1, Sec31a, Dsp, Wdr82, Cxcl9, Pcx, Tnnt1, Cyp2r1, Vps13d, Rbp7, Srsf6, Serpina1f, Gc, E2f1, Rbms1, Impdh2, Nop10, Micos13, Sugp2,
Polr3b, Slc30a3, Stk39, Nutm1, Gm5475, Prpf6, Fam50b, Lrrc63, Stoml2, G2e3, Pafah1b1, Cenatac, Mga, Pdzk1ip1, Herc2, Actl10, Gna13, Calcoco1, Slc6a12, Fbxl18, Spsb3, Epha1, Chtop, Zfp324, Pi4k2a,
Serpina1d, Gm10715, Rxfp3, Cd2bp2, Arhgef40, Clu, Arsg, Iqck, Shb, Pipox, Flacc1, Gpt, Cdan1, Pzp2, Erp44, Smap2, Rnf181, Dock3, Reep6, Aurka, Slco1a8, Rims1, Abcf2, Tfb2m, Gtpbp2,
Pkig, Snx9, Mrps31, Adgrl1, Lonrf1, Ilk, Khdrbs1, Dhx29, Slc27a2, Traj22, Dynlrb1, Snrpg, Tmem218, Cep68, Tacc2, Cdc14b, Neil3, Cyp2e1, Huwe1, Slc15a5, Ino80d, Mrs2, Irf3, Ugt2b1, Wdr33,
Gm10912, Vps33b, Mtnd6, Mfap1b, B9d2, Abca17, Miox, Stk33, Srsf3, Stip1, Arpin, R3hcc1l, Tysnd1, H4c1, Btg2, Yipf5, Cyp20a1, Scx, Rhbdf2, Cobll1, Styk1, Ralgds, Etfbkmt, Epn1, Setd5,
Ift46, Moap1, Hsd17b2, Nle1, Pdlim1, Gar1, Fam234b, Psme1, Hyal2, Or6c33, Ergic3, Adra1b, Pcdha3, Tfb1m, Tmem231, Cct7, Crls1, Pmp2, Tarbp2, Vps26a, Mst1r, Serinc4, Ptov1, Rex2, Olfm3,
Misp3, Mob3c, Pitpnm2, Mbtps1, Defb18, Or4f59, Slc7a7, Ube2e1, Pign, Atp9b, Spring1, Aspscr1, Chchd5, Eif3d, Zfp397, Ppp1r37, Cyp3a11, Apoa1, Kmt2b, Esrrb, Zfp811, Tbc1d14, Cyp2d10, Axdnd1, Mtnd3,
Tapbp, Srsf1, Selenop, Bmp1, Etv6, Map4k2, Dcdc2a, Fkbp14, Tyro3, Tpm2, Timm17a, Gpn3, Cul7, Dync1li2, Bco1, Pigq, C8g, Adgre5, Hnrnph1, Syne2, Ccdc17, Nefl, Plagl1, Exoc2, Pla2g6,
Gm20517, Podxl2, Steap3, Slc16a10, Slc30a9, Cyp21a1, Dclre1a, Dusp6, Gpr146, Ccdc141, Wdr46, Speer4e2, Abca8a, Card6, Scfd2, Med31, Nes, Zfp382, Slc38a3, Bptf, Kdm4b, Zbtb12, Eef1akmt1, Cop1, Ano6,
Art3, Grk6, Atad2, Dcun1d2, Nedd8, Ets2, Xk, Haus6, Prodh2, Dnah7b, Ears2, Gsr, Gys2, Rpa1, Ccdc51, Apoc4, Dusp3, Evi5l, Mvk, Mbtd1, Ufsp2, Lrrc26, Papss2, Map9, Osbpl9,
Lyn, Pdx1, Luc7l3, Atic, Cep170b, Frg2f1, Xpr1, Tepsin, Cstad, Klf13, Sfpq, Akap8, Impact, Pdcd6ip, Eef1e1, Acnat1, Sult1d1, Hnrnpu, Ces2a, H2bc9, Pttg1, Wdr73, Cdc27, Cdk12, Kng2,
Dhx37, Msh5, Nicn1, Fgfr3, Psme2, Pink1, Magi2, Acy1, Rnase4, Phyhd1, Siah2, Zfp689, Bola3, Cnst, Tbcel, Dcaf5, Avpi1, L1cam, Cyp17a1, F3, Fbxo47, Ms4a6b, Tmem171, Kif3b, Hipk1,
Zfp119b, Rbmxl1, Bnip2, Rif1, H1f1, Dmtf1, Nr4a2, Cyp2a22, Cfap20, Crx, Zbtb5, Pgbd1, Fbxo8, Arpc5, Vps29, Nsun2, Zfp90, Pgghg, Jpt2, Mettl28, Nsf, Keg1, Il36rn, Isoc2b, Spink1,
N4bp2, Zswim7, Acbd7, Sh3glb2, Dbf4, Il6st, Ostc, Rgl2, Commd6, Nags, Igsf5, D5Ertd579e, Sox21, Gm5916, Fdft1, Hpgd, Pla2g4f, Zfhx2, Misfa, Nosip, Gpc4, Pold2, Rnmt, Mpz, Zfp827,
Kcnk2, Gm17364, Ehd4, Avpr1a, Fbxw5, Rnf39, Zfp558, Kat7, Tcp11l2, Phyh, Dym, Crp, Zbtb11, Zpr1, Isca1, Thoc6, Dhx9, Neurog3, Psma4, Tbc1d4, Hycc2, Smdt1, Prkag2, Gm20449, Zfp987,
Nudcd3, Trim21, Ddx19b, Ccnk, Abcf1, Mafg, Ccdc87, Bysl, Zdhhc7, Arih2, Nrtn, Sun2, Adam5, Dapk2, St3gal4, Tbcd, Pcyt2, Park7, Setmar, Ces3a, Zdhhc24, Slc25a23, Nuak2, Ttc33, Slc24a5,
Mad2l1, Tmem175, Ndufaf8, Rasgrf2, Bnip3l, Tceanc, Ptbp1, Usp40, AU040320, Apon, Ctns, Gm10306, Ccdc148, Ankzf1, Acadm, Smyd2, Mat2a, Wdr24, Igbp1, Dennd2b, Aadacl3, Blmh, Lrrtm2, Cyp2j9, Slc19a2,
Napa, Steap2, Tnfaip8, Onecut1, Pate2, Tmem167b, H2-T24, Gca, Hsd3b1, Pfn3, Sh2b3, Zhx2, Atoh8, Mrpl20, Slc60a2b, Polr3f, Trp53inp2, Usp46, Hnrnph2, Lrrc41, Gm28047, Sp3, Ckap5, Fv1, Ebag9,
Cyp3a59, Mmadhc, Med20, Bmf, Pcdha5, Coq8a, Arhgef2, Fgfr4, Taf3, Tcirg1, Gramd2b, Whamm, Lrp3, Zdhhc4, Usb1, 2210016L21Rik, Aip, H2ac13, Vcf1, Pacc1, Pdk1, Fbf1, Cyp4f14, Zfp839, Id4,
Il15ra, Mrpl30, Rbck1, AY761185, Gorab, Pcmtd1, Vps13c, Cpeb1, Hmcn2, Cplane1, Usp36, Fkbp8, Ak9, Rrbp1, Zfp292, Kras, Cbx5, Eif4g2, Spink10, Mroh2a, Chm, Atad3a, Atat1, Dnajb11, Tmed8,
Ciart, Scfd1, Dcaf6, Atad2b, Rabepk, Cdc37l1, AI987944, Prickle1, Stard10, Srp72, Med18, Rexo4, Nusap1, Cfap36, Cirbp, Ift122, Terf2ip, Zfp575, Camk2d, Pigm, Pdcl3, Pth2r, Proz, Bcas2, Elk4,
Mphosph10, Eif2b3, Lrg1, P2ry2, Zbp1, Slc39a5, Epm2aip1, Atp6ap1, Tmub2, Mpzl2, Mipol1, Mr1, Trmo, Trp53bp1, Amdhd2, Tfr2, Lcp1, Tcf4, Rnf14, Hlf, Hirip3, Esco2, Gm43302, Srp19, Vtn,
Haus2, Atp5f1a, Nars1, Lcat, Gale, Mipep, Scly, Pdcd2l, Ccdc170, Snrpf, Wnk1, Nmt1, Numb, Sult2a2, Polr3gl, Uckl1, Mcts1, Slc16a5, Pdgfc, Cym, Tmem184a, Aig1, Dcun1d4, Lemd2, Naglu,
Stk38, Galt, Lyrm1, Mrpl14, Pdhx, Fem1a, Cyp3a41a, Taok3, Atpsckmt, Nr2f2, Unc50, Nup133, Clcn6, Hectd4, Gadd45a, Uqcr10, Dnah14, Cpne3, E130116L18Rik, Trmt1, Cyp2c54, Pea15a, Mrpl46, Naa25, Rpl7,
Zscan29, Diaph2, Chtf8, Ddx56, Ndufc1, Pcsk9, Fmc1, Impa2, Gde1, Txndc5, Zfp740, Zfp982, Pip5k1a, Cstf3, Zfp112, Hnrnpdl, Rps26, Cep250, Fkbp5, Magohb, Blvrb, Hnrnpab, Tardbp, Pdk4, 4930523C07Rik,
Ralgps2, Pgap1, Nup205, Tm2d3, Bud31, Pa2g4, Apol7a, Onecut2, Ccni, Sesn3, Atg9b, Kdm5a, Serpina3k, Ghdc, Hdgf, Tent4b, Irak4, Slc25a10, Fh1, Srd5a3, Gls, Exosc4, Dnajc22, Marveld1, Eif3h,
Lpin1, Pglyrp2, Eif2b1, Otop3, Dennd5a, Abhd11, Med16, Rrm2b, Pla2r1, Arl5a, Wdfy2, Mrpl9, Rasa1, Lmod3, Tapbpl, Ube3b, Ubiad1, D16Ertd472e, Nsun4, Cdkn1a, Mycbp, Vps45, Gpr157, Asah1, Mad1l1,
Cdc7, Spink11, Klk7, Cfap44, Aff1, Stt3a, Spcs1, Phb2, Trpm7, Clcn3, Api5, Smlr1, Dna2, Rbbp7, Cdk6, Npr1, Pou2f1, AW146154, Gnpda2, Slc25a38, Or5b94, Maskbp3, Acad8, Qprt, Syne3,
Cep57, Ackr3, Atf7, Casc3, Slc49a3, Rtca, Ubl3, Actr6, Frmd4a, Nop9, Gsto2, Zfp426, Yif1a, Abcb8, Rtf2, Tmbim6, Rrp36, Pcdh18, Fancc, Cdc25c, Rbp4, Abca4, Smim10l1, Sbds, Ptp4a3,
Mbd2, Cyp7a1, Lsm14b, Prr11, Cox17, Eif4enif1, Trub2, Tent2, Cib4, Dmac1, Ap2m1, Oip5, Drc10, Ddx39b, Acadsb, Shroom3, Snx31, Irak2, Swap70, Ldhd, Igfbp2, Ccnl1, Vps26c, Slc22a7, Timm17b,
Mcrip1, Txndc9, Gstm1, Kif22, Gdpgp1, Nsun5, Samtor, Orm3, Oaz2, Slc25a11, Poln, Lamb2, Itga6, Cmc1, Afmid, Clip1, Cd9, Cyp2d26, Fads1, Atp6v0d1, Nfatc2ip, Ap4m1, Akr1b7, Rpl28, Pnpo,
Rab14, Phf21b, Gtf3c2, Zbtb44, Pde4dip, Snx22, Slc25a3, Swsap1, Vpreb3, Dusp11, Sdr9c7, Smim35, Gpr108, Uqcc2, Trmt1l, Cndp2, Irf8, Ifitm3, Zfp988, Psmb3, Ppm1a, Cct3, Pts, Rpl5, Pdlim5,
Nubp2, Polr1has, Tmem160, Hacl1, C2cd5, Hspb8, Lman2l, Prepl, Maff, Ndufa7, Sp2, Mtus1, Josd2, Zfp667, Pcsk7, Zeb1, Cyp2d9, Mylk, Rbmx, Gmds, P4ha2, Eif3m, Nop58, Neurl4, Myh14,
Drp2, Fmo4, Arhgef10l, Zbtb38, Pgap6, Cep95, Zfp51, Zkscan5, Sec22c, Paics, Gck, Adh6b, Zfp672, Tmem183a, Slc4a10, Spon2, Cep63, Orc3, Ebp, P3h2, Tnrc6b, Frmd8, Ctdspl2, Aqp4, Slit2,
Mapkap1, Polr3e, Ankrd13b, Ptpn21, 8030423J24Rik, Gkn3, Prlr, Ptch2, Reep4, Hook2, Kif20b, Etv3, Vmn2r76, Rbm18, Glo1, Hmgcs2, Knstrn, Atxn2, Brf1, Map2, Lbp, Sall2, Esyt2, Nfic, Rnf182,
Tmem135, Zfp867, Shf, Dnm1l, Arfgap2, Ifnar2, Zcchc24, Cand1, Gatb, Myh7b, Ppa2, Sh3d19, Rbm27, D630045J12Rik, Zfp872, 9130008F23Rik, Nudt14, Tubgcp4, Itpr2, Emg1, Capzb, BB014433, Nudt16l1, Mab21l4, Ubqln1,
Lad1, Kif24, Ehmt1, Rlim, Ext1, Or12d12, Rusc2, Ccdc40, Timeless, Ube2h, Cdk17, Cnpy4, Med7, Ficd, Lipt2, Ankmy1, Riox2, Rnf43, Cited4, Wdr17, Cep135, Coxfa4, Marchf7, Prkci, Zfp60,
Gtf3c3, Agt, Me1, Lamc3, Rps6kc1, Eif2s1, Oxa1l, Sac3d1, Gabpb2, Ints6, Tecpr1, Ubb, Rpl27, Hmgxb3, Ttn, Galk2, Trim2, Kin, Rpusd1, Xndc1, Nt5dc1, Nat8f4, Sec63, Or2b28, Actr8,
Btf3, Asb3, Zfp618, Pdxdc1, Zfp995, Banp, Psmc6, Cox14, Stam, Kdm4c, Spc24, Asb2, Unc5c, Inppl1, Utp14a, Mepce, Crisp2, Mtnap1, Ctc1, Gm42791, Tfe3, Wdr45, Phf14, Vps11, Pcsk6,
Cdc25a, Ccdc68, Msh2, Rnf40, Rexo2, Rbbp5, St3gal6, Fxyd1, Itm2b, Lck, Lrtm1, Rhot1, Sfi1, Traf3ip2, Csad, Sorbs2, Gstm7, Nsmce4a, Ipmk, Arsa, Gm10718, Bcat2, Ubl5, Pisd, Senp8,
Tpk1, Gm10801, Hspa5, Ffar4, Trim25, Phc3, Cnot2, Rer1, Tmem39a, Alox5ap, Rnf113a2, Agpat5, Zmym1, Mgat4c, Nol4, Tsr2, Aaas, Tamm41, Tp63, Prkab1, Mme, Snx19, Irf2bp2, Fam20a, Tas2r124,
Tcte2, Nav2, Tsen34, Emc8, Hp, Lysmd4, Fcho2, Ephx1, Lpin3, Tor4a, Pkd1, Ctsh, Adamts6, Trav10d, Ugt1a9, Ybx1, Nt5e, Gm21738, Ranbp2, Glud1, Hebp1, Hcfc1r1, Pigu, Wdr37, Top1,
Nelfa, Intu, Ranbp9, Ajuba, Cinp, Ywhae, Cyp2c40, Stag1, Ncln, Prnp, Mtmr1, C6, Fgb, Neu2, Ankrd46, Zfp637, Osbpl2, Cyp4f40, Spice1, Ap3m1, Hspa4l, Dzip3, Snx33, Grid2ip, Sptssa,
Vwa2, Prmt7, Gab2, Abhd17c, Msl2, Pbx3, Xpo1, Csnk1g3, Derl3, Mdm2, A730015C16Rik, Prol1, A2ml1, Ubfd1, Qser1, Zfp963, Jade1, Ppp4r1, Ccnd3, Swt1, Serpina3n, Mrpl48, Nme2, Rnf13, Gm42878,
Ampd2, Clptm1, Stx2, Thap7, Bloc1s4, Pik3c2a, Paqr3, Abhd15, Slc3a1, Etaa1, Unc13a, Ado, Mpzl3, Specc1, Gldc, Zbtb49, Itsn1, Vps35, Kpna1, Ypel1, Foxo4, Sh2d3c, Pccb, Ccdc171, Usp4,
Mn1, Spata17, Blnk, Eif4a2, Adra1a, Cd274, Chchd10, Smpd2, Mettl13, Gapvd1, Kctd2, Pfkfb1, Zfp180, Map3k3, Camkk2, Cul5, Btf3l4, Noxa1, Tmem82, Ube2l6, Erln, Mup18, Itga1, Hmgcr, Map3k10,
Adgra3, Mre11a, Zfp273, Ephb3, Lepr, Muc21, Papola, Vcpip1, Nabp1, Rad52, Wdr89, Nus1, Tmc8, Sesn2, Zfp94, Fga, Smim33, Prr5l, Fnip1, Prl2c3, Ppp1r18, Psmg2, Proser1, Ccng1, Pde9a,
Rgs16, Mdfic, Usp47, Calm2, Larp4, Spp2, Zfp422, Cert1, Bax, Ing3, Ahctf1, Vma12, Nfe2l1, Lmo7, Rtraf, Sppl3, Zfp146, Cacul1, Pemt, Mafa, Ppp1r3b, Ddrgk1, Spout1, Dio1, Jpt1,
Cox20, Iyd, Ugt1a2, Prpf4b, Ywhaz, Ints5, Alyref, Retsat, Slc25a51, Hsf1, Txnrd2, Albfm1, Ctu1, Cideb, Nudt18, Srrm1, Rpl39, Mapre2, Coa5, Cibar1, Prex2, Ccdc73, Cblb, G3bp1, Usp10,
Ift20, Rufy3, Gm10720, Asb6, Sun1, Zfp664, Idh2, Rrs1, Slc12a6, Urad, Churc1, Ccar1, Msrb1, Rsph4a, C8a, Hacd3, Cdk19, Gopc, Dcaf8, Ldha, Pard3b, Rbsn, Rad21, Nrdc, Rasa3,
Prpsap1, Akr1c19, Glb1l, Klf11, Dab2ip, Serpinb6a, Tbc1d10b, Scp2, Arid5b, Trrap, Phpt1, Sh3bp4, Gtf2f1, Rnd2, Emc7, Hamp, Rtp3, Pkn2, Celf1, Amn1, Yju2, Cfap52, Trim17, Stxbp3, Ctnnbip1,
Trip13, Cyp4a31, Cct2, Zcchc14, Sufu, Krt27, Ppp6r3, Khk, Toe1, Tchh, Ifi27, Ankrd26, Dnajc1, Ndufa13, Zfp639, Vps28, Rpia, Mag, Iffo2, Gstm4, Yipf6, Ccdc91, Acnat2, Golm2, Cerkl,
Ell2, Sgpl1, Thumpd3, Hdhd3, Kxd1, Zc3hav1, Hagh, Nop53, Sult1c2, Twist1, Nme7, Dsc2, Gtf2h4, Gpr161, Crym, Speer4c2, Vamp3, Rbm25, Atg4b, Svil, Gtf2e2, Anapc4, Txn1, Dop1b, Cacna1g,
1700056E22Rik, Acox1, Fam216a, Sox17, Sack1a, Nif3l1, Clpp, Cpb2, Synj2, Timm23, Tceanc2, Pdcd7, Kmt2a, Rims2, As3mt, Plcb4, Slc35h1, Fbxw4, Kcns1, Qpct, Pot1b, Tyw1, Hps5, Prkcsh, Bola1,
Esf1, Ablim1, Jag1, Sltm, Zbtb7b, Rab40c, Rhobtb1, Tmprss7, Arpp19, Mif4gd, Mterf3, Uncx, Zdhhc12, Zfp27, Clpx, Derl1, Ppp1r16a, D3Ertd751e, Igf2, Terf2, Hmgn5, Mid1ip1, Senp1, Mpc1, Arl1,
Meis1, Usp5, Psmd13, Slc26a1, Mbl2, Galnt3, Wdcp, Suco, Chrnb1, Crybb3, Sdsl, Or8g21, Septin9, Ttc9c, Esrrg, Fgd4, Mcl1, Smim12, Ppm1k, Birc5, Ap5b1, Kdm5c, Phf1, Nsa2, Cabp1,
Krtcap2, Mpi, Rab2b, Cxxc1, Sbk1, Nme3, Zfp719, Nup153, Ppp1r12c, Ift88, Haus5, Metap2, Dpf3, Xpo4, Mak16, Cald1, C2cd2l, Wsb2, R3hdm2, Mkks, Cdk8, Cenph, Atp5pd, Slc1a3, Cul4a,
Hnrnpul1, Rps6ka5, Ift74, Slfn8, Htra3, Lipe, Mutyh, S100a10, Papolg, Zfp65, Septin7, Inmt, Zng1, Ggcx, Wbp1, Gatad2b, Plscr1, Rabggtb, Pou1f1, Nf2, Ctdsp1, Dcxr, Smad5, Pole3, Chaf1a,
Inka1, Zbtb18, Cfhr4, Cep152, Cenpw, Gin1, Avil, Cox6c, Gm28036, Etf1, Dnai2, Cct5, Or10w1, Tubgcp5, Prg4, Acp5, Rcor3, Shc1, Ap3d1, Utp6, Zfp91, Gm10735, Eif3j1, Nsdhl, Idnk,
H2ac15, Foxa2, Eef1akmt2, Cox8a, C4bp, Raver1, Ttc21b, Arhgap17, Eif4g1, Ctdnep1, Abi1, Mup10, Alb, Slc22a26, Lum, Safb, Rock1, Nubp1, Dnajc18, Pank1, Cenpa, Gm28044, Elp5, Ihh, Arcn1,
Stab2, Rheb, Upf2, Cers2, Cd7, Med11, Acot5, Recql5, Dag1, Ptprg, Paqr9, Dnajb13, Polr1b, Usp33, Phldb2, Katnbl1, Uhrf2, Ercc2, 4930447C04Rik, Ldlrad3, B4galt3, Sult5a1, Atm, Nfkb1, Mtarc1,
Zfp458, Bbs1, Dlg1, Zfp532, Zfp39, Leap2, Hsd17b14, Tlcd2, Chd1l, Map3k12, Arf6, Fhit, Rps4x, BC025920, E030018B13Rik, Zbtb35, Sp1, Slc25a14, Nfib, Eif4e, Pkdcc, Dtd2, Fam149b, Cryga, Mrps10,
Spag8, Mamstr, Hspa9, Slc38a12, Aste1, Tmcc3, Crispld2, Sec61g, Mrpl33, Stat6, Pet100, Nr6a1, Commd8, Snx25, Abca1, Hao2, Rnd1, Vbp1, Kctd7, Pxmp4, Camkmt, Necab1, Tesmin, Tspyl4, Exosc8,
Islr2, Prpf3, Vnn3, Mims1, Mettl17, Timm50, Trim26, Cops9, Snw1, Spry4, Aebp2, Pcgf5, Dnmt3b, Man2c1, Fbxo41, Cacnb4, Ints9, Dcp1a, Cgref1, Myl12a, Rnf130, Tcaf3, Tbc1d10c, Xrcc4, Eloc,
Tmem170, Ugt2b37, Stx6, Smg7, Zfp617, Phka2, Tpst1, Etfa, Rdh16, Rdh13, Scarb1, Slc17a5, Slc67a1, Nat8f2, Atp6v0a4, Smpdl3a, Flna, Gm37240, Midn, Akap1, Cdc42ep4, Setd2, Vmn2r130, Inpp5a, Mon1b,
Otud6b, Crem, Dpagt1, H2-Q1, Anxa11, Eed, Phlpp1, Dgkq, Syngr2, Mras, Xkr9, Mindy3, Mxra8, Ankib1, Iqcg, C1galt1c1, Vps26b, Mrm3, Eno1, Atp6v1d, Pbxip1, Pten, Mthfs, Pcmtd2, Uxs1,
Whr1, Otud4, Gm20518, Ing2, Slc34a2, Eogt, Lrp1, Lcn2, Gcnt2, Pdia6, Psip1, Btbd8, Lrig2, Appl1, Ints8, Atp5if1, Rmdn3, Golga7, Plekhb2, Tnfsfm13, Rrp1b, Pck1, Ywhab, Pappa2, Fgd1,
Nfkbib, Sntb2, Etfdh, Gripap1, Nfia, Prox1, Mysm1, Upb1, C1qtnf7, Ppp1r3e, Slc72a1, Pmf1, Dhrs3, Gss, Gmeb2, Pcna, Akap17b, Mcph1, Atxn7l3, Ugt1a6a, Atp8b5, Spag5, Gphn, Timm44, Bcl6,
Smg9, Pmvk, Mkrn2os, Tm9sf4, Zranb2, Adipor2, Mt2, Mtmr10, Cmas, Fbxl21, Man1a2, Ctbp1, Amfr, Ctse, Gtf2e1, Xpot, Sarnp, Ugt2b5, Akap13, Slc6a20a, Atox1, Dnmt3l, Vcl, Lamtor3, Chmp1a,
Atrx, Atf4, Nectin2, Cbarp, Cip2a, Ptpa, Taf5, Lrp12, Dhx58, Rnft2, Amhr2, Zfp791, Gata4, Ndufc2, Nphp1, Eif2s3x, Ssrp1, Brca1, Tbc1d13, Ppp1r27, Krcc1, Lrp2bp, Phlda1, Ptp4a1, Akr1b10,
Dhx8, Cutal, Chchd2, Lrrc49, Plrg1, Pdss1, Prpf31, Rcbtb2, Lyrm7, F11, Sgms1, Myo7a, Cox6b1, Nfyc, Ugt1a6b, Zfp981, Arnt, Zfp472, Dnaaf2, Sptssb, Angptl3, Areg, Atp8a1, Zkscan1, Brox,
Ccdc50, Kat6b, Dnase2a, Gramd4, Oit3, Or10g1, Rce1, Zfyve1, Haus1, Dnajc24, Ptpn6, Nampt, Phf19, Chtf18, Plekhd1, Ttll5, Prrg4, Tsr1, Aox1, Orm1, Dctn4, Slc20a1, Acot13, Fcgrt, Kif21a,
Cct6b, Cd2ap, Cldn14, Acaa1b, Slc18b1, B930094E09Rik, Xtbd1, Or2av9, Sgk1, Wnt5b, Ubqln5, Zfp600, H1f2, Lrrc71, Pak6, Map2k2, Baz2b, Aplp2, F13b, C8b, Zfyve9, Spryd4, Narf, Parg, Tor1b,
Abhd4, Hmg20a, Tmem161a, Hint3, Tex2, Agbl5, Fam110a, Fpgs, Mtbp, Serpina6, Spin1, Elmo2, Xrn1, Ppt1, Slc26a8, Eeig1, Cdk4, Fam135a, Slc22a23, Aoc1, Pgm1, Slco1c1, Slf2, Ncoa4, Ndufaf4,
Maf, Tmem131, Nat10, Asb15, Arsb, Cbx8, Hunk, Prpf8, Zfand1, Tmem116, Smad1, Tmprss15, Lcmt1, Hycc1, 4930519P11Rik, Polg2, Prrc1, Plxna1, Bahcc1, Serpinf2, Colgalt2, Ltbr, Rnf214, Mapkapk3, Trib1,
Katnal2, Uspl1, Cep89, Ap1m1, Cblc, Kbtbd3, Arl9, Amer2, Eif5a, Ahcyl2, Usp22, Kbtbd12, Ccdc117, Polr2k, Dido1, Rapgef1, Psd3, Ift27, Ube2e3, Tfdp2, Slc31a1, Xab2, Lpin2, Gmppa, Ssr4,
Cyp4f15, Borcs5, Zc3h6, Prdm9, Acsm1, Zfp84, Cd200l1, Ttll9, Nup37, Gm28043, Rad9b, Sbf1, Opa1, Marf1, Hnf4a, Mtco1, Dclre1c, Rft1, Rplp2, Taldo1, Dennd4a, Hmgb1, Inhbc, Traf2, Hist1h2ap,
Tifa, Mrps17, Slco6d1, Abcg8, Iscu, Dapk3, Arid1b, P2ry4, Gm10722, Mccc1, Gm28038, Myo1c, Acot8, Asl, Serpina1a, Neu3, Phldb1, Rps10, Cenpv, Alg13, Acadl, St13, Apbb1, Pld1, Cep70,
Slc7a2, Gm49948, Efnb1, Adam32, Def8, Xrn2, Kmt5c, Plekhh3, Rhoq, Sergef, Fam8a1, Arhgap21, Rsrp1, Ccdc86, Sc5d, Smchd1, Pomgnt2, Fmo9, Mrpl37, Lrrc40, C3, Bloc1s3, Olig1, Tkt, B3galt5,
Fhod3, Utp18, Grina, Zfp819, Crebl2, Camta2, Pagr1a, Abhd16a, Dmbt1, Malsu1, U2af1l4, Prkaca, Srgap3, Plekhm1, Rarb, Dlg4, Calm1, Cyren, Pfdn1, Cyp3a57, Sel1l, Lrp6, Rgs12, C9, Zfp142,
Rpl31, Agfg2, Jazf1, Cyp3a44, Fxn, Tmem63c, Cyp2b10, Fibp, Hspa13, Yeats2, Cfap210, Ccnyl1, Pop1
